telomere organization (GO:0032200)
Caenorhabditis elegans, WormEnrichr library GO Biological Process 2018

Set type: genes annotated to a Gene Ontology biological process

Genes (9):
mre-11, rpa-1, mrt-2, cku-80, cku-70, dog-1, hus-1, clk-2, ceh-37
